Organism: Homo sapiens
Source: Harmonizome dataset GeneRIF Biological Term Annotations
Set type: biological term
Association: gene-biological term associations from literature-supported statements describing functions of genes
Measurement: association by literature curation

Genes (32):
ACE2, AKT1, ATP2B4, CALM1, CAPN1, CASP3, CAV3, EIF2S1, GJA1, HRAS, HTR2A, MAFD2, MAPK1, MAPK3, NFKB1, NOS1, NOS2, NOS3, NR0B1, PAX3, PIK3CG, RAF1, SCN5A, SMN2, SNTA1,
SOD1, SRC, SSTR5, STUB1, SUMO1, TFRC, VIP

Gene set: nnos
